# protein phosphatase type 1 complex

Organism: Aspergillus nidulans FGSC A4
Source: Gene Ontology annotations
Aspect: cellular component
Evidence codes: IBA biological aspect of ancestor; IEA electronic annotation

A protein complex that possesses magnesium-dependent protein serine/threonine phosphatase (AMD phosphatase) activity, and consists of a catalytic subunit and one or more regulatory subunits that dictates the phosphatase's substrate specificity, function, and activity.

Genes annotated directly (2):
- ANIA_02425 (protein phosphatase regulator GAC1): part of, IBA
- bimG: part of, IEA

Further genes annotated to more specific terms (1):
ANIA_10088

Identifier: GO:0000164
Parent terms: is a protein serine/threonine phosphatase complex; part of cytoplasm
Child terms with annotated genes: PTW/PP1 phosphatase complex (1)
